Disease: dextro-looped transposition of the great arteries
Species: Drosophila melanogaster
Database: Alliance of Genome Resources disease annotations
Description: A congenital heart disease characterized by complete inversion of the great vessels where the aorta incorrectly arises from the right ventricle and the pulmonary artery incorrectly arises from the left ventricle.
Identifier: DOID:0060770
Synonyms: congenitally uncorrected transposition of the great arteries; congenitally uncorrected transposition of the great vessels; dextro-looped transposition of the great arteries 1; D-TGA; DTGA1; great arteries transposition
Parent terms: is a congenital heart disease
Child terms with annotated genes: double outlet right ventricle (6)
Evidence codes: IEA electronic annotation

Associated genes (7):
- CG14694 (uncharacterized protein): implicated via orthology, IEA based on SLC19A1 (Hsa)
- CG17036 (uncharacterized protein): implicated via orthology, IEA based on SLC19A1 (Hsa)
- CG6574 (uncharacterized protein): implicated via orthology, IEA based on SLC19A1 (Hsa)
- CG7560 (uncharacterized protein): implicated via orthology, IEA based on MTHFR (Hsa)
- dsh (dishevelled): implicated via orthology, IEA based on Dvl2 (Mmu)
- skd (skuld): implicated via orthology, IEA based on MED13L (Hsa)
- trol (terribly reduced optic lobes): implicated via orthology, IEA based on Hspg2 (Mmu)

Further genes annotated to more specific terms (6):
Nepl7, tup, Nep3, Nepl14, Nepl12, Nepl19
